# tRNA wobble base 5-methoxycarbonylmethyl-2-thiouridinylation

Organism: Mus musculus
Source: Gene Ontology annotations
Aspect: biological process
Evidence codes: IBA biological aspect of ancestor; ISS sequence or structural similarity

The process whereby a wobble base uridine residue in a tRNA is modified to 5-methoxycarbonylmethyl-2-thiouridine.

Genes annotated directly (3):
- Dph3 (diphthamine biosynthesis 3): involved in, ISS
- Elp1 (elongator complex protein 1): involved in, IBA
- Elp3 (elongator acetyltransferase complex subunit 3): involved in, IBA

Identifier: GO:0002926
Synonyms: mcm5 modification; mcm5s2U34 biosynthesis; tRNA wobble base 5-methoxycarbonylmethyl-2-thiouridine biosynthesis
Parent terms: is a tRNA wobble uridine modification
